Organism: Mus musculus
Source: Alliance of Genome Resources curated wild-type expression
Aspect: anatomical structure

Genes expressed here (10):
- Bfsp1 (beaded filament structural protein 1, in lens-CP94): (TS21, immunohistochemistry) PMID:15558479
- Cdkn1b (cyclin dependent kinase inhibitor 1B): (TS26, immunohistochemistry) PMID:11840349
- Cdkn1c (cyclin dependent kinase inhibitor 1C): (TS26, immunohistochemistry) PMID:11840349; (TS22, RNA in situ) PMID:10446277
- Etv5 (ets variant 5): (TS21, RNA in situ) PMID:26719333
- Gpsm2 (G-protein signalling modulator 2 (AGS3-like, C. elegans)): (TS26, RNA in situ) PMID:19122831
- Mip: (TS23, immunohistochemistry) PMID:31404815; (TS21, immunohistochemistry) PMID:31404815
- Nes (nestin): (TS25, immunohistochemistry) PMID:10842089
- Pax6 (paired box 6): (TS21, immunohistochemistry) PMID:17140559; (TS21, immunohistochemistry) PMID:17306631
- Pou2f1 (POU domain, class 2, transcription factor 1): (TS21, immunohistochemistry) PMID:17140559
- Sox1 (SRY (sex determining region Y)-box 1): (TS21, immunohistochemistry) PMID:17306631; (TS21, knock-in reporter) PMID:17306631

Structure: posterior lens fiber
Identifier: EMAPA:17843
Parent terms: part of lens fiber
